Organism: Mus musculus (genes given as human orthologs)
Source: Harmonizome dataset Allen Brain Atlas Adult Mouse Brain Tissue Gene Expression Profiles
Set type: tissue
Association: gene-tissue associations by differential expression of gene across tissues
Measurement: gene expression by in situ hybridization

High expression (1336):
TBPL1 MDH1B ACTL6B CYP3A7 SKP1 TMEM213 PIGM TCF23 HLTF CFAP119 CRISP2 CA8 PBLD ALKBH2 NIPBL TNFAIP3 SLF2 EIF4G3 KLK12 SOAT2 PRPF19 NT5DC2 FAM111A MORN2 TFPT
SELE GTF2F1 SNIP1 TCEAL9 SLC67A2 RAC1 FXN PSAP ANKS4B CLSTN3 SLC25A23 NUDCD3 CUL1 MACC1 PAQR3 NUP43 NHLRC2 GPATCH1 EIF4G1 NDN MRPS18C FBXO16 TMIE WDR43 DMRTB1
PRSS21 SIM1 GPRC6A KREMEN2 LMO7 CLDN10 TRUB1 RSL24D1 ATF6 SQOR MTCL3 SLC44A3 CASZ1 IGSF8 AP2A2 PXN EIF4G2 NANP AFG3L2 C11orf58 C4orf17 RAB11FIP3 EIF3D PDE6A SYT13
RNF25 KYNU CDON HNRNPDL ERBB4 CSE1L METAP2 COXFA4L3 NANOS2 TSPYL1 TMEM68 FKRP AMIGO3 RNF14 CYP2E1 GLRA3 ERLIN1 ADGRB3 PIWIL1 PRR15L DLG5 ZNF483 YLPM1 CNBP COPS8
GNL3L LRP3 SH3PXD2B NUCKS1 ADCY4 STX12 MRPL44 PSD GNPAT SESN3 WNT1 KDELR1 EMC4 SPACA1 TEKT3 LARS1 PXMP2 FNDC3A PLAC1 CCDC59 RNASEK PTBP3 PROC SH2B1 SOCS5
SMYD3 MAP3K12 MAD2L1BP CCDC93 BCL9 NELL2 PRNP FUT2 SLC43A1 LOC102288414 MARCKSL1 CSTF2 SV2A PTPRN2 ADCY6 CLCA1 RAB19 CCDC159 E2F2 LPIN3 TBP SLC34A2 ERGIC1 ZFP28 ATF4
MUCL3 PDSS1 PRR14 SLC25A26 SDCBP2 SEPTIN6 LRBA ENTR1 LONP1 ATP6AP1 ST14 CCDC122 SYN2 ZBTB49 BLTP2 LAT2 PPP6R3 LANCL2 ATAT1 UHRF1 MANSC1 PPP1R7 SLC31A2 NDUFAF3 PCDH11X
CELF3 NUP188 ERN2 CLK4 ALDH6A1 CRIM1 MSL1 RPL19 GABRB1 IDE HMG20A MYT1L FAHD1 TRAPPC6B EIPR1 MCOLN2 GMDS BCCIP POP5 STAC2 HEXB SDHAF2 SORCS2 MTPAP NLRP4
LIPI IL2RG FCSK RTL3 CTNNA2 ANK3 PDXK ZCCHC18 PHF12 UBL5 APLN RCC1L MST1R RNPEPL1 ASIC2 WDR13 SMIM8 EIF5A FBXL2 ANAPC13 THOC3 NT5C3B GOLPH3L RBM41 PRSS46P
DDX25 PCDHA12 BMPR2 HNRNPC EDDM3B RASGEF1A VEGFC CA5A MICAL3 ARMCX2 SLC25A22 CRISP1 FBXW9 NLE1 ADCY3 NEDD8 MSH3 RBM34 ANKZF1 LUC7L2 ANGEL1 SPIRE1 BCL9L MPDU1 PNCK
TSPOAP1 F13B GNB2 AMZ2 AASDHPPT KDM8 SSTR5 LAS1L ZFAND3 GNRH1 PICK1 PACSIN1 CLEC11A MANEA ZGPAT POFUT4 RAB3GAP1 TCP1 ANXA10 MRGPRX2 CAPN9 ZBTB22 CFB LRRIQ3 BOP1
PRPH KRT24 SLITRK5 AP5M1 TMEM120B MTSS2 GAPVD1 RBKS RAB20 CD2AP PABPN1L CPNE6 NPEPPS MYCL PSMD10 ACTR2 JUN DBN1 SUPT5H PHLDA2 SH2D3C GINS4 ANKS1B DNAJB4 PLD3
GATA3 SFTPD USP24 CAVIN3 CFAP20 CCDC14 ZNRF2 POMK DHRS11 ACY1 MEF2B P4HA2 KPRP GCC2 DUSP26 TFAP2A WNT9A PAK3 PAH BIK KCNJ16 SLCO2B1 ATP6V0B BAZ1B BLOC1S1
RGL2 VASH1 LMTK3 ANKMY1 NLGN3 TRAPPC2L SAA1 ARGLU1 ZNF366 ABCG2 COL6A6 FSCN1 SEC14L3 FBXO28 COL6A2 ZSWIM3 SCRN1 KDF1 ABTB1 EPHA6 CHMP4C APBB1 UQCRC2 FLRT3 CPSF3
FNDC7 VIL1 RAD54B HECTD2 ALDH3A2 SLC22A12 CENPM NME3 FNBP4 SMC4 ATP6V0C FHL1 SGCE REEP5 ZWINT CFAP95 CRLF2 ALDH18A1 ATP6V0A2 CSPG4 SEZ6L CPLANE1 AP2S1 TSPAN7 ANTXRL
XRCC6 MSX2 NOP16 DPEP1 FJX1 PLEKHF1 NMI VDR SLC12A3 KIF3B RNF130 ZNF354A ABCA3 GBP4 CCNG1 KRTAP13-2 TEX38 SNURF TLCD3A SEC23IP TRA2A SGF29 APOF ANTXR2 ELP2
AFP ATXN2 ACAP3 KAT2A ELMO3 GNAZ AGK CDC42EP5 TIMM50 TRAM1 DMBT1 OSGIN1 HMG20B DVL1 PTGER4 GNB1L MS4A3 COMMD3-BMI1 B4GALT6 PTH1R SCLY PPARGC1A SLC52A2 GTF2H1 GADD45G
KIFC2 KTI12 ARL8A ZSWIM1 ST8SIA6 HENMT1 SCG2 TADA1 TMLHE ARF5 SF3A1 AADAT MXD3 RNFT2 VPS37A CDX1 MACO1 TRIM26 MEGF8 RIMBP2 PRRG2 PSMB8 RUNX1T1 OSGEP ZBTB7C
GTF2F2 FSAF1 AHSG SMCR8 SSH3 PRR12 CMPK1 DCUN1D3 GDF1 SGMS2 AGPAT1 MAPK9 OTOL1 SHMT2 MAT2A RNF167 SPATA2L RPRM SCGB3A2 KCNE4 NUTF2 RARG CA13 PUM1 ELK3
PNISR GCGR WBP4 SLC35G6 HES5 SRPK1 DENR MPZL3 YOD1 CCKAR ABL1 SPON2 SCN5A LPAR2 ZNF638 NDC1 MCAT BANP RAD51AP1 TRMT1 CENPT FBXO43 RRP7A SAT2 CDH16
LRRC18 EVC ROBO4 ROR2 MED17 KCNF1 LRFN5 UMOD AEBP2 DACH2 KRT80 PKIG RAN NUB1 GOLM2 PRDM11 MFNG ADM RGS7 WDR19 KBTBD4 GIN1 DHX34 IGF2BP1 PLEKHF2
ITFG1 DNAH10 EXOSC5 INPP1 MYO1E MYCBP DESI2 PTPN6 CPSF7 DBNL SATB1 BLTP1 CHRNE KIDINS220 MRPS31 PADI6 GPRIN1 SLC16A8 NANS MED30 TOX3 TRAM1L1 LCK PQBP1 PCDHA4
SHLD2 BEX3 RAPGEF4 SLC1A5 LEFTY1 HSPB7 MEST PMPCA STOML2 TMEM52 SORBS2 CFAP251 KRT1 MRPL58 C19orf25 MACROD1 TEK BAMBI DPCD IRAK3 SDC3 RANBP17 AP3M2 LIME1 FCGR2B
HAND1 TRMT2A NQO1 REPS1 ABCA8 GDF7 FBXL16 RPL21 VPS26B CDHR1 RUBCNL PFAS NMT2 FMO2 CCL2 RNF214 MELTF DHX30 IRX1 WNT3A CNGA1 GPA33 ZHX2 DHX40 PDK4
RPS16 IMPG2 TAC1 CEP15 TINAGL1 TCIM KCNK5 ZNF25 POU2AF1 EMG1 KIAA0825 IFT20 BLCAP C11orf65 LOC728763 EGFR APOA2 TMEM11 HRAS EIF4EBP3 POU2AF3 NECTIN2 CABP5 TMEM168 MYF6
CRABP2 POLR2B PFDN1 IL17B HLF PEX3 PCK1 HSF1 NIM1K CSMD3 UBALD2 SDK1 B3GALNT1 SNORC RPS7 MYLK3 BNIP2 BTBD9 ZNF565 IL25 THUMPD1 AIRE PROZ DDX17 TMA16
BORCS8 CDK19 MND1 CRTAP NOL11 PRKAB1 ATPSCKMT BBOF1 LYPD1 TASP1 FKBP11 CD74 FASTKD5 LTBR SLC41A3 CD3D TSPAN10 ANKRD40 RGL1 C5orf15 BCL2L12 TGS1 OLFML3 OMA1 HNRNPK
FIZ1 SMPD1 UBQLN4 PPM1G TNS2 CCRL2 ARSA MBL2 SOX18 SPMIP5 CFAP206 SERPINA1 PCGF1 PRKCZ SIX1 CCNB1 SCN3B UNC13B CWC22 SELENOT RPL35 BCS1L HMOX2 RIOK2 AURKB
EIF3B AUP1 EPX ARHGAP1 ERCC6L PLEKHA1 MYLIP SF3B3 SETD2 FOXL1 ANGPTL7 NUMA1 NOC4L AP2M1 DET1 NRTN JAML SNCB RPS6KA2 GALNT11 SHC2 MAP3K6 CER1 MMP28 HYAL1
MLLT1 CTCF SCP2 HSD17B2 DEUP1 PPP2CA DDX46 ADAMTS13 PPP4C RAB1A INO80C DYNLRB1 MIS12 YWHAG ZNF335 MAFB OAZ3 CNOT3 SMAGP TRIB3 PAM SOST COL4A1 MIA2 MFAP2
RSU1 RSPO3 SPTBN4 MYBBP1A NPHS2 GDF5 CCDC22 AFF3 ICOS RNF114 PSMD2 ELOVL4 TRIML1 CACUL1 TIPIN COL5A2 POLR1G MCM3AP EPB41L2 CLIP1 RANGAP1 SSBP2 B4GALT3 AGTR1 CDK7
NACA MAD2L2 LTBP1 MEIOB KANSL1L COMMD2 MED31 CPT1C FAM110A ATP6V0D2 DZIP1L UBE2H AP3B1 SLC27A1 GSTCD TRIM68 DPF2 ERF SCRT2 RTN1 SLC23A1 MTMR10 TMEM163 DNAH5 MROH9
ZNF606 PER2 PIGN SWI5 PFN3 C15orf40 MBOAT7 LIMD2 TMEM164 HIRIP3 FBXO2 UBE2O ZBBX PAPOLG SNAP29 GABARAP ANKRD26 NAB1 RFTN1 MACIR SUN5 CNOT11 SLC25A38 RXRG DNMT3L
PLCZ1 EPB42 ERO1A SEMA6B EIF2AK1 TMEM179 OR5A1 TRMT5 SIX3 UVSSA CIAO3 CCDC63 POGLUT2 PSMA1 HOXB1 BDH2 TPP1 UBL4A ATL2 STIM1 TXNDC9 HTR2A HINFP PNLIPRP2 PARD3
CHAD LENEP PGM5 HAUS3 LOC100129924 YIPF5 KIF22 ICAM1 ENPP5 DOCK2 ZNF518B RASA3 CDK5R1 CWC27 CELSR3 RHBDF2 GJA5 CCIN SPTLC1 PKM KLK10 NAT9 ZNF263 MAP3K20 ZCCHC9
SELENOW CAV1 MRPS34 ZNF668 GPS2 PUS10 CHGA H2BC10 ARHGDIA INTS13 TMC4 QSOX2 SECTM1 BRI3BP TSR3 ACBD6 SYTL1 DAB2IP ZNF12 LRRC25 GTSF1L DDX3Y CD209 NPHP4 SLCO4A1
INHA LYSMD3 EMP3 HTR5A TRAM2 CAMK2G RNASE12 TWF1 FASLG CHPT1 SNAI2 LIPG PRKCQ NCAPH MPO SSR4 AP1G1 TSGA10IP TAP2 POMGNT1 ZFP36 INHBC C5orf52 KRAS SMYD1
GNAT2 NAP1L5 DERL1 FYRD1 C1QC RAI2 ATP2B4 NNMT MYBPC2 HACL2 ERICH6B HMGCR FRRS1 RRP36 SERP2 MAP4K1 FBF1 CDH19 CCT8L2 ZNF623 SLC4A10 STX19 PGBDF CCN5 TRPA1
TMEM38A WBP11 CAMK1 SUGP2 KRT13 NOAZFP TAPBPL PHPT1 IDNK ARF6 BUB1 ADCY5 HECTD4 PDXP ISX ILDR1 CDRT4 MRPS33 APIP CYP27B1 SFXN2 CRIP3 STAT5B NPAS4 MMP11
ANO9 CHRNB2 PROX2 IL1RAPL1 PARD3B ZNF454 MED26 GPR6 ARRDC2 REXO2 USB1 RPS13 SLC1A7 RCC1 ZNF354C YARS2 TERF2IP ACBD7 S1PR4 BUB3 MCEE OBP2B ACER1 MDGA1 GGT1
FASTKD3 IRF5 IMPA2 CNPY3 EMILIN1 UPP1 MYO5B PRCC SLC51A NDRG3 UNC5D WIPF1 ZC3H3 TMUB2 STOM EPS8L2 LIM2 CRPPA HBS1L FLI1 EIF4EBP2 SUGT1 DCTD ERLIN2 SLC16A14
FANCE PDS5B MEP1A MARVELD2 EIF4EBP1 GNG7 RPUSD1 EEPD1 WDR55 UGP2 SLC44A4 ANGPT2 CMTM4 XRCC1 NDUFV3 ACOT8 ST13 SEC16A TRIM28 NBEA SLC39A8 NARS2 AJAP1 BSG GLRX2
NTAN1 PGBD1 IFT70A STC2 CASKIN1 RAPGEF1 ABHD5 UBE2Q1 FILIP1 PSMD6 IL18 GDPGP1 TWSG1 NFXL1 GJB2 TWIST1 HNRNPD REG1A CFAP410 MARVELD3 NRROS CELA1 PDCD4 LSR IGFBP1
ZBTB12 JAGN1 LILRA5 CCBE1 DCTN2 LRRC69 MOV10 UGGT2 IFT56 HLA-DQA1 DNMT1 MBD1 SYNGAP1 POR CLDN8 PECR PDE9A NADK2 CHST9 LAT CNGA2 PLA2G4E ZBTB35 SLC25A12 SEPTIN12
TRIM31 CAPN13 HELZ CRY2 KMT2B CAV3 POGK CHCHD6 CCNH MTRF1L AGPAT4 SLAMF7 SHC3 TBX19 PSMB5 IGFBPL1 NUP160 CNOT4 EDARADD SULT1C2 RBM47 DAB1 RIT1 STAU2 SP110
POMGNT2 MATK P2RY12 RAB11FIP2 FRMD4A DSG1 CRTC2 MICAL2 PRKRIP1 DBX2 SLC3A1 HPS1 RNF122 NME8 APOLD1 ALG9 NPAT IAPP SCX FABP3 GCH1 WFS1 MRRF MRPL27 MRPL1
CMKLR2 STX5 TM4SF4 FBXO34 ELMOD1 ERCC6L2 NXPH4 PPP1R2 ANTXR1 CTSW AEBP1 TMEM154 CNOT1 PPP4R1 AURKC PALM SPZ1 YIPF4 STC1 IGSF6 CSNK1A1 MCPH1 RPL17 NPEPL1 TRDN
TTC21A OCLN CPA1 ENTPD7 AVEN PRELID1 TFAM CCDC137 SBSN SVBP CHL1 GNMT FLVCR1 TMEM35A BROX MPHOSPH6 ITGB8 LMBR1L NKPD1 TNFAIP6 KCNE2 FABP12 TMEM91 RPS15 ANKRD13C
SERPINA6 ENTPD1 COPZ2 CD302 EMCN RPF1 FBLN5 GRIK1 ATP2C1 PSMD14 RHOH RAB27A FXYD5 CDC42EP2 FOXD2 SPHKAP SRCAP VIPAS39 FBXO8 CARM1 CAMKMT NPFFR2 FBLIM1 AK8 HELB
TMEM79 FAM162A COMMD5 SDHC FRAS1 RCL1 SLC2A10 CPE ADGRG4 BMP15 ADGRL3 IQCC CCR8 KLK5 PLEKHG4 DXO KCNV2 RAB5B MCM4 F2RL3 PDE6D GABRA3 KRI1 MRO PRDX6
GDF9 TBC1D22B RAD54L2 F3 COL23A1 IFNAR1 SYT8 DCTPP1 RGN ANKMY2 CUX2 FGL2 CAPG KRT7 RBM39 TRAFD1 NAA16 GPR152 VPS37B EPPIN-WFDC6 RAD9B HSD3B7 ZER1 SLC45A3 ERLEC1
MS4A13 ECSCR NOP14 TMEM218 KRT27 PPP2R1A MDFIC KIN ZNF14 HS3ST1 ANAPC5 NCSTN GON4L SOX8 SLC13A3 SRD5A2 CRYBG1 FOXP4 SLC25A14 ZC3H10 FBH1 E2F4 ALPL ORC5 DCAF12
CDK5RAP1 PTPRS TMEM82 TPPP CBX5 EEFSEC PDE10A PPAT DRAXIN GAL3ST4 CYP7B1 SCN2A TCF20 MSANTD1 RSAD1 LCMT2 CASD1 CCHCR1 SDCCAG8 NUPR1 STN1 DNASE1L3 UNCX EMD IFI44L
ERMAP CHRM1 CNTFR PCDHGA12 WFIKKN2 XAB2 CENPE PPY SLC7A7 CD2 RAB12

Low expression (282):
ATR, ZBTB40, TPD52L2, CPLX1, HAS2, MTMR1, FGD3, LRIF1, PIEZO1, DRC4, ZSWIM5, F11R, KNSTRN, IWS1, XPC, CXXC4, EEIG1, WNT6, CPM, OR52B4, CPVL, AKR1B1, ADPRM, IARS2, TIFA,
LLGL1, OPTC, HTR4, GPM6A, STARD5, COL27A1, ADAM9, GINS1, DOK1, ZNF260, ASCL2, TP53BP2, PI4K2A, TMEM132C, ZFP36L2, TCFL5, ACTG1, TBCD, PSMD7, ITGB1BP1, TLCD3B, CPNE1, COL2A1, KLHL9, ADIPOR2,
CD1D, PFKFB2, ATP11A, HIF1A, RRAGC, ANTKMT, PRSS35, NFATC3, BTLA, ADCK5, KIAA0930, TPX2, ABHD14A, COX7B, CADPS, FBLN2, TP63, ADAM15, GTF2B, TIMM13, NOC2L, RGS5, ATP5F1A, POLD4, UEVLD,
PREP, CNTNAP2, CALCB, NFAT5, DCAF8, AZIN2, TAF15, TNRC6A, DDIT3, AGL, IK, LRRC46, FAM193A, FAF2, ZMYND19, PDCL3, FBXO33, TMT1A, C9orf72, MED18, SNW1, ISY1-RAB43, ELAC2, MICALL2, ABTB2,
KBTBD11, DHDDS, PTPRM, PLEKHA2, AMN, PGAP4, TRMT1L, SEMA4A, PDIA6, SLC35B1, ODR4, SIAH1, SLC5A12, COPS3, ARID4B, RGS9BP, CHRNB3, TUT1, BPHL, SNX32, RABAC1, BMS1, METTL26, ARFIP2, GABRR2,
SPTAN1, MEN1, RPL15, ANKH, CNN3, SLFN12L, OR13C8, BACE1, NAP1L3, SLC28A3, SNX14, NAP1L4, EIF4A2, ST6GAL2, THY1, ZFP30, SRRM4, TBC1D23, NR0B2, MVD, PSMA8, UBE3C, GLB1L3, NAIF1, COX17,
RUSF1, LETM2, E2F1, CIZ1, RHBDL1, LMLN, KIF5A, PFKL, CKAP5, MTSS1, TUBA3E, TMEM33, IDH3G, DNAJB8, SNPH, CTTNBP2NL, SLC30A4, SYNE1, TLR5, BICDL1, CPXM1, TRAP1, EYA4, ACBD4, DMAC2L,
AGBL2, PSMB2, RUVBL2, OAT, NRBP1, GPC2, ATP6V1G2, NARS1, CDC50A, TKFC, ADISSP, PMM2, RND3, VAPB, HSPA4, KLC4, SENP8, TSPAN3, PAX4, FBXL5, CLTA, GTPBP8, RDH14, ASIC4, TSGA13,
GNB3, GPAT4, EXOG, DRG1, RBM15B, PDE1C, STOX1, TNFRSF10A, ACSL6, CNPPD1, SEMA7A, PRSS16, KCNC2, CECR2, IDH3B, LYPLA1, PDCL, CHGB, RNF111, BACH2, HOXA5, ATP2A2, CARMIL1, STX8, EEA1,
PNN, TMEM252, HSP90B1, MED12L, BLOC1S6, TAF11, RPP25, SLC18A2, DNM1, REPS2, RUFY2, ZDHHC9, MTREX, SMARCD2, SLC12A5, PCGF2, ROS1, FBXO22, ABI1, IFT140, YY1, DMAP1, FBXO24, YIF1B, SLC25A39,
PHKG2, NUDT18, MAP7D1, KITLG, MYPOP, PCID2, TBCE, SLC26A1, NR1D2, SCNM1, STK25, PSME3IP1, PSMG1, NR1I2, MED19, BSDC1, BACC1, URGCP, CCT7, MTUS1, ONECUT2, HAPSTR1, ORAI2, PAQR6, SCHIP1,
RPL7L1, SUCLG1, PIK3IP1, HDX, EID1, CDKN2B, MSL3

Gene set: Cortical amygdalar area, anterior part, layer 1
